Organism: Saccharomyces cerevisiae S288C
Source: Gene Ontology annotations
Aspect: biological process
Evidence codes: IEA electronic annotation

Genes annotated directly (1):
- MXR2 (peptide-methionine (R)-S-oxide reductase): involved in, IEA

GO term: protein repair
The process of restoring a protein to its original state after damage by such things as oxidation or spontaneous decomposition of residues.
Identifier: GO:0030091
Parent terms: is a protein metabolic process
